# upper jaw incisor dental lamina

Organism: Mus musculus
Source: Alliance of Genome Resources curated wild-type expression
Aspect: anatomical structure

Genes expressed here (2):
- Dusp6 (dual specificity phosphatase 6): (TS22, RNA in situ) PMID:11960712
- Sox2 (SRY (sex determining region Y)-box 2): (TS22, immunohistochemistry) PMID:27518316; (TS21, immunohistochemistry) PMID:27518316; 1 more

Identifier: EMAPA:18298
Parent terms: is a upper jaw tooth dental lamina; is a incisor dental lamina; part of upper jaw incisor epithelium
